phosphate transmembrane transporter activity
Sus scrofa, Gene Ontology annotations

Enables the transfer of phosphate ions from one side of a membrane to the other, up its concentration gradient. The transporter binds the solute and undergoes a series of conformational changes. Transport works equally well in either direction and is driven by a chemiosmotic source of energy. Secondary active transporters include symporters and antiporters.

Identifier: GO:0005315
Synonyms: inorganic phosphate transmembrane transporter activity
Parent terms: is a secondary active transmembrane transporter activity
Child terms with annotated genes: sodium:phosphate symporter activity (5); organophosphate:phosphate antiporter activity (6); phosphate ion uniporter activity (1)
Aspect: molecular function
Evidence codes: IBA biological aspect of ancestor; IEA electronic annotation

Genes annotated directly (5):
- SLC20A2 (solute carrier family 20 member 2): enables, IEA
- ANKH (ANKH inorganic pyrophosphate transport regulator): enables, IEA; IBA
- XPR1 (xenotropic and polytropic retrovirus receptor 1): enables, IBA; IEA
- SLC25A3 (solute carrier family 25 member 3): enables, IEA
- SLC20A1 (solute carrier family 20 member 1): enables, IEA

Further genes annotated to more specific terms (11):
SLC17A8, SLC25A23, SLC25A24, SLC25A41, SLC34A1, SLC34A2, SLC34A3, SLC37A1, SLC37A2, SLC37A4, UCP2
